Gene set: Human adenovirus E4 protein IIIa
Species: Homo sapiens
Database: Enrichr library Virus-Host PPI P-HIPSTer 2020
Set type: human proteins that interact, or are predicted to interact, with a virus or viral protein
Resource: http://phipster.org/

Genes (16):
BAG3, TRIM28, STAT3, APP, SRC, ITGA4, STAT1, YWHAQ, HSPA4, CTNNB1, BRCA1, YWHAE, UBC, ATM, GRB2, ESR1
